Organism: Macaca mulatta
Source: Gene Ontology annotations
Aspect: molecular function
Evidence codes: IBA biological aspect of ancestor; IEA electronic annotation

Genes annotated directly (1):
- DHDH (dihydrodiol dehydrogenase): enables, IBA; IEA

GO term: D-xylose 1-dehydrogenase (NADP+) activity
Catalysis of the reaction: D-xylose + NADP+ = D-xylono-1,5-lactone + H+ + NADPH.
Identifier: GO:0047837
Parent terms: is a oxidoreductase activity, acting on the CH-OH group of donors, NAD or NADP as acceptor
